autosomal dominant Robinow syndrome 1
Xenopus tropicalis, Alliance of Genome Resources disease annotations

A Robinow syndrome characterized by autosomal dominant inheritance of dysmorphic features resembling a fetal face, mesomelic limb shortening, hypoplastic external genitalia in males, and renal and vertebral anomalies that has material basis in heterozygous mutation in the WNT5A gene on chromosome 3p.

Identifier: DOID:0060766
Synonyms: DRS1; WNT5A-related condition
Parent terms: is a autosomal dominant disease; is a Robinow syndrome
Evidence codes: IEA electronic annotation

Associated genes (1):
- wnt5a (Wnt family member 5A): implicated via orthology, IEA based on WNT5A (Hsa)
